Organism: Homo sapiens
Source: Probes & Drugs

Targets (5):
- HSD17B10 (hydroxysteroid 17-beta dehydrogenase 10): biochemical pActivity 4.6
- FTL (ferritin light chain): biochemical pActivity 4.4
- FFP: biochemical pActivity 4.1
- ALDH1A1 (aldehyde dehydrogenase 1 family member A1): biochemical pActivity 4.5
- TGR: biochemical pActivity 4.4

Compound: PD229153
